# nucleotide-excision repair, DNA damage recognition

Organism: Caenorhabditis elegans
Source: Gene Ontology annotations
Aspect: biological process
Evidence codes: IBA biological aspect of ancestor

The identification of lesions in DNA, such as pyrimidine-dimers, intrastrand cross-links, and bulky adducts. The wide range of substrate specificity suggests the repair complex recognizes distortions in the DNA helix.

Genes annotated directly (1):
- xpa-1 (XPA C-terminal domain-containing protein): involved in, IBA

Identifier: GO:0000715
Parent terms: is a chromosome organization; part of nucleotide-excision repair
